Heterogeomys heterodus: curated Gene Ontology annotations
Source: UniProt-GOA
Evidence codes: ISS sequence or structural similarity

mitochondrial inner membrane (cellular component, GO:0005743)
- MT-CYB (Cytochrome b): located in, ISS
